Set: cyclin-dependent
Species: Homo sapiens
Database: Harmonizome dataset Phosphosite Textmining Biological Term Annotations
Set type: biological term
Association: protein-biological term associations by occurrence of biological term in abstracts of publications describing phosphosite on protein
Measurement: association by text-mining

Genes (383):
AATF, ACACA, ADD2, AFF1, AGAP2, AKAP12, AKT1, AMPH, ANAPC1, ANKRD17, ANXA2, APC, APEX1, APP, AR, ARID4A, ATF1, ATM, ATR, ATRIP, AURKA, AURKB, AXIN1, BAD, BAG6,
BARD1, BCL2, BCL2L1, BIRC5, BRCA1, BRCA2, BUB1, BUB1B, CABLES1, CACNA1B, CACNA1C, CASK, CCNA2, CCNB1, CCND1, CCND2, CCNE1, CCNE2, CCNH, CCNL2, CDC25A, CDC25B, CDC25C, CDC27, CDC34,
CDC42, CDC6, CDC7, CDCA5, CDK1, CDK10, CDK11B, CDK16, CDK2, CDK2AP1, CDK3, CDK4, CDK5, CDK5R1, CDK5R2, CDK6, CDK7, CDK9, CDKL5, CDKN1A, CDKN1B, CDKN1C, CDKN2A, CDKN2D, CDT1,
CDX2, CEBPA, CEBPB, CELF1, CFL1, CHEK1, CHEK2, CILK1, CIZ1, CLASP2, CORO1A, CRMP1, CROCC, CSNK1E, CTNNB1, CTNND2, CUL5, DAB1, DCK, DCLRE1C, DCTN6, DCX, DIXDC1, DLG1, DLG4,
DLGAP1, DNM1, DNM1L, DNM2, DNMT1, DPYSL2, DPYSL3, DUT, E2F5, EEF2, EEF2K, EGFR, EIF2S1, EIF3F, EIF4EBP1, ELAVL1, ELK1, EPOR, EPRS1, ERBB2, ERBB3, ESPL1, ESR1, ESYT1, ETS2,
EZH2, EZR, FADD, FBXO43, FEN1, FLNA, FOXK2, FOXM1, FOXO1, FOXO3, FOXO4, FOXP3, FZR1, GDPD5, GRIA1, GRIN2A, GRIN2B, GRK2, GSK3A, GSK3B, H1-5, H2AX, H3-3A, H3C1, HDAC5,
HELB, HEXIM1, HIRA, HMGB1, HSP90AA1, HSP90AB1, HTRA2, HTT, ID2, ID3, INCA1, INCENP, IRS1, ITGB3BP, ITPR1, JAK2, JUN, KALRN, KAT5, KAT6A, KCNAB2, KCNB1, KCNMA1, KIF11, KIF13B,
KIF2C, KMT5A, LATS2, LGALS3, LIG1, LIG3, LIMK1, LIMK2, LMNA, LMTK1, LMTK2, LRRC4C, MAGEA11, MAK, MAP2K1, MAP3K5, MAPK1, MAPK10, MAPK14, MAPK3, MAPK7, MAPK8, MAPK9, MAPT, MCL1,
MCM2, MCM3, MCM4, MCM7, MDM2, MDM4, MEF2A, MEF2D, MITF, MNAT1, MSN, MTOR, MYBL2, MYC, MYL12B, MYOD1, NBN, NCAPD3, NCOA2, NDRG1, NEFH, NEFL, NEK11, NEK2, NES,
NFAT5, NFKB1, NHERF1, NOS3, NOTCH1, NPAT, NPM1, NR1I2, NR3C1, NR5A1, NSF, NTRK2, NUAK1, NUCLEOLIN, ODF1, OPRD1, ORC2, PAK1, PARP1, PARP10, PDGFRB, PDPK1, PELP1, PGR, PHACTR3,
PHF20, PHOX2A, PIK3C3, PIN1, PIP5K1C, PLD2, PLK1, PMAIP1, PNCK, POLL, POLR2A, PPARG, PPP1CA, PPP1R14A, PPP1R14B, PPP1R14C, PPP1R1A, PPP1R1B, PPP1R2, PPP1R9B, PRC1, PRDX1, PRDX2, PRKAA1, PRKAR1A,
PRKCA, PRKCB, PRKCD, PRKCI, PRKCQ, PRKCZ, PRKN, PRL, PSEN1, PTEN, PTHLH, PTK2, PTPN1, PTPN2, PTPN6, PXN, RAD17, RAD9A, RARA, RARG, RASGRF1, RASGRF2, RB1, RBBP8, RBL1,
RBL2, RELA, RFC1, RGCC, RGS9, RHOQ, RNF7, RPA2, RPL13A, RPS3, RPS6, RPS6KB1, RTN4, RUNX1, RUNX2, RXRA, S100A11, SAMHD1, SF3B1, SGO1, SH3GLB1, SIPA1L1, SIRT1, SIRT2, SKP2,
SMAD2, SMAD3, SNCA, SNTB2, SP1, SRC, STAG2, STAT1, STAT3, STAT4, STAT5A, STAT5B, STMN1, STMN2, STT3A, STXBP1, STXBP2, SUDS3, SYN1, SYN3, SYNJ1, TAGLN2, TBX2, TCF3, TFCP2,
TH, TIAM1, TICRR, TLN1, TP53, TP53BP1, TP63, TP73, TPPP, TRIM28, TRPV1, TSC1, TSC2, TSPYL2, TTK, TUBB, TUBGCP6, UBE2A, UBTF, UHRF1, UNG, USP37, VAV3, VIM, WASF1,
WASF2, WEE1, WEE2, WWC1, YAP1, YWHAZ, ZBTB16, ZNF148
